telomere maintenance via telomere lengthening
Mus musculus, Gene Ontology annotations

Any process that contributes to the maintenance of proper telomeric length and structure by affecting and monitoring the activity of telomeric proteins and lengthening the telomeric DNA.

Identifier: GO:0010833
Parent terms: is a telomere maintenance
Child terms with annotated genes: telomere maintenance via telomerase (17)
Aspect: biological process
Evidence codes: IBA biological aspect of ancestor; IDA direct assay; IEA electronic annotation; IGI genetic interaction; IMP mutant phenotype; ISO sequence orthology; ISS sequence or structural similarity

Genes annotated directly (9):
- Ctc1 (CTS telomere maintenance complex component 1): acts upstream of or within, IMP PMID:22531781 | involved in, IBA
- Dclre1b (DNA cross-link repair 1B): involved in, IEA; ISO
- Rad51 (RAD51 recombinase): involved in, IGI with Trp53 PMID:21076401
- Stn1 (STN1, CST complex subunit): involved in, ISS; IBA; IEA; ISO
- Terf2ip (telomeric repeat binding factor 2, interacting protein): involved in, IMP PMID:20339076; IMP PMID:20622869; IBA; IEA
- Zbtb48 (zinc finger and BTB domain containing 48): involved in, ISS; IEA; ISO
- Zscan4c (zinc finger and SCAN domain containing 4C): acts upstream of or within, IDA (occurs in embryonic stem cell) PMID:20336070; IMP (occurs in embryonic stem cell) PMID:20336070 | involved in, IMP PMID:20336070
- Zscan4d (zinc finger and SCAN domain containing 4D): involved in, ISS
- Zscan4f (zinc finger and SCAN domain containing 4F): involved in, ISS

Further genes annotated to more specific terms (17):
- Pot1a (protection of telomeres 1A)
- Pot1b (protection of telomeres 1B)
- Tert (telomerase reverse transcriptase)
- Gar1 (GAR1 ribonucleoprotein)
- Nhp2 (NHP2 ribonucleoprotein)
- Ptges3 (prostaglandin E synthase 3)
- Dkc1 (dyskeratosis congenita 1, dyskerin)
- Hmbox1 (homeobox containing 1)
- Pinx1 (PIN2/TERF1 interacting, telomerase inhibitor 1)
- Xrcc5 (X-ray repair complementing 5)
- Terf1 (telomeric repeat binding factor 1)
- Rad50 (RAD50 double strand break repair protein)
- Nop10 (NOP10 ribonucleoprotein)
- Wrap53 (WD repeat containing, antisense to Trp53)
- Rpa1 (replication protein A1)
- Terc (telomerase RNA component)
- Acd (adrenocortical dysplasia)
